Organism: Homo sapiens
Source: Gene Ontology annotations
Aspect: molecular function
Evidence codes: IBA biological aspect of ancestor; IDA direct assay; IEA electronic annotation; NAS non-traceable author statement

Genes annotated directly (3):
- IMP4 (IMP U3 small nucleolar ribonucleoprotein 4): enables, IEA; IBA
- CAVIN1 (caveolae associated protein 1): enables, IDA PMID:9582279; IBA; IEA
- RPF1 (ribosome production factor 1 homolog): enables, IEA; IBA

Complexes and other annotated entities (1):
- MPP10 complex: enables, NAS PMID:12655004

GO term: rRNA primary transcript binding
Binding to an unprocessed ribosomal RNA transcript.
Identifier: GO:0042134
Synonyms: pre-rRNA binding
Parent terms: is a rRNA binding
